Escherichia phage If1: curated Gene Ontology annotations
Source: UniProt-GOA
Evidence codes: ISS sequence or structural similarity

host cell membrane (cellular component, GO:0033644)
- VI (Head virion protein G6P): located in, ISS
- VIII (Capsid protein G8P): located in, ISS
- III (Attachment protein G3P): located in, ISS

host cell plasma membrane (cellular component, GO:0020002)
- I (Gene 1 protein): located in, ISS
- IV (Virion export protein): located in, ISS
